Organism: Schizosaccharomyces pombe
Source: PomBase single-locus phenotype annotations

Genes whose perturbation gives this phenotype (14):
- prp12 (U2 snRNP-associated protein): prp12-1 (nucleotide_mutation, Not assayed or wild type, gel electrophoresis) PMID:11350031; prp12-1 (nucleotide_mutation, Not assayed or wild type, reporter gene assay) PMID:18948543
- tls1 (splicing factor Tls1): tls1delta (deletion, quantitative PCR) PMID:25245948
- prp5 (Prp19 complex WD repeat protein Prp5): prp5-1 (unknown, Not assayed or wild type, reporter gene assay) PMID:18948543
- prp16 (ATP-dependent RNA helicase Prp16): prp16-G515A (amino_acid_mutation, Not assayed or wild type, quantitative PCR) PMID:30810475
- prp10 (U2 snRNP-associated protein SF3B1): prp10-K562E (amino_acid_mutation, Not assayed or wild type, cell growth assay) PMID:32168916; prp10-1 (amino_acid_mutation, Not assayed or wild type, reporter gene assay) PMID:18948543
- dbr1 (RNA lariat debranching enzyme Dbr1): dbr1delta (deletion, quantitative PCR) PMID:30810475
- acp1 (F-actin-capping protein alpha subunit): acp1delta (deletion, gel electrophoresis) PMID:31927482
- cwf10 (GTPase Cwf10): cwf10-1 (amino_acid_mutation, Not assayed or wild type, reporter gene assay) PMID:18948543
- prp39 (U1 snRNP-associated protein Prp39): prp39-1 (unknown, Not assayed or wild type, reporter gene assay) PMID:18948543
- prp11 (ATP-dependent RNA helicase Prp11): prp11-1 (unknown, Not assayed or wild type, gel electrophoresis) PMID:11350031
- snu4 (ncRNA): prp13-1 (nucleotide_mutation, Not assayed or wild type, gel electrophoresis) PMID:28231281
- cdc28 (ATP-dependent RNA helicase Cdc28): prp8-1 (unknown, Not assayed or wild type, gel electrophoresis) PMID:11350031; prp8-1 (unknown, Not assayed or wild type, reporter gene assay) PMID:18948543
- lkh1 (dual-specificity): lkh1delta (deletion, Substance quantification) PMID:12565823
- prp4 (serine/threonine protein kinase Prp4): prp4-as2 (amino_acid_mutation, Not assayed or wild type, transcript expression level) PMID:26730850

Phenotype: normal mRNA splicing, via spliceosome
A cellular process phenotype observed in the vegetative growth phase of the life cycle in which mRNA splicing via the spliceosome is normal (i.e. indistinguishable from wild type).
Identifier: FYPO:0003619
Synonyms: normal mRNA splicing, via spliceosome during vegetative growth; normal nuclear mRNA splicing, via spliceosome
Parent terms: is a normal cellular process during vegetative growth
